Organism: Gallus gallus
Source: Gene Ontology annotations
Aspect: molecular function
Evidence codes: IBA biological aspect of ancestor; IEA electronic annotation

Genes annotated directly (4):
- FUT4 (fucosyltransferase 4): enables, IEA; IBA
- FUT9 (fucosyltransferase 9): enables, IEA
- FUT6 (fucosyltransferase 6): enables, IEA; IBA
- FUT7 (fucosyltransferase 7): enables, IBA; IEA

GO term: 4-galactosyl-N-acetylglucosaminide 3-alpha-L-fucosyltransferase activity
Catalysis of the reaction: GDP-beta-L-fucose + beta-D-galactosyl-(1,4)-N-acetyl-D-glucosaminyl-R = GDP + 1,4-beta-D-galactosyl-(1,4)-[alpha-L-fucosyl-(1,3)]-N-acetyl-D-glucosaminyl-R.
Identifier: GO:0017083
Synonyms: galactoside 3-L-fucosyltransferase activity
Parent terms: is a alpha-(1->3)-fucosyltransferase activity
